Organism: Homo sapiens
Source: MSigDB 2026.2.Hs, GO cellular component

Members (36):
- SNRPD3 (small nuclear ribonucleoprotein D3 polypeptide)
- CRNKL1 (crooked neck pre-mRNA splicing factor 1)
- YJU2B (YJU2 splicing factor homolog B)
- SNRPG (small nuclear ribonucleoprotein polypeptide G)
- CDC5L (cell division cycle 5 like)
- BCAS2 (BCAS2 pre-mRNA processing factor)
- PRPF8 (pre-mRNA processing factor 8)
- SNW1 (SNW domain containing 1)
- CDC40 (cell division cycle 40)
- SNRPD2 (small nuclear ribonucleoprotein D2 polypeptide)
- SNRNP40 (small nuclear ribonucleoprotein U5 subunit 40)
- BUD31 (BUD31 spliceosome associated protein)
- SNRPB2 (small nuclear ribonucleoprotein polypeptide B2)
- PPIE (peptidylprolyl isomerase E)
- SNRPB (small nuclear ribonucleoprotein polypeptides B and B1)
- SNRPA1 (small nuclear ribonucleoprotein polypeptide A')
- PLRG1 (pleiotropic regulator 1)
- SDE2 (spliceosome associated SDE2)
- CWC15 (CWC15 spliceosome associated protein)
- PRPF19 (pre-mRNA processing factor 19)
- SYF2 (SYF2 pre-mRNA splicing factor)
- CWF19L1 (CWF19 like cell cycle control factor 1)
- RBM22 (RNA binding motif protein 22)
- DHX15 (DEAH-box helicase 15)
- AQR (aquarius intron-binding spliceosomal factor)
- SNRPF (small nuclear ribonucleoprotein polypeptide F)
- TFIP11 (tuftelin interacting protein 11)
- SNRPD1 (small nuclear ribonucleoprotein D1 polypeptide)
- SNRPE (small nuclear ribonucleoprotein polypeptide E)
- EFTUD2 (elongation factor Tu GTP binding domain containing 2)
- CCDC12 (coiled-coil domain containing 12)
- PPIL1 (peptidylprolyl isomerase like 1)
- GCFC2 (GC-rich sequence DNA-binding factor 2)
- CWF19L2 (CWF19 like cell cycle control factor 2)
- ISY1 (ISY1 spliceosome associated protein)
- XAB2 (XPA binding protein 2)

Gene set: GOCC_POST_MRNA_RELEASE_SPLICEOSOMAL_COMPLEX
post-mRNA release spliceosomal complex
Exact source: GO:0071014
